DOBUTAMINE HYDROCHLORIDE
Homo sapiens, DGIdb

Targets (4):
- SLC5A7 (solute carrier family 5 member 7): DTC
- KCNH2 (potassium voltage-gated channel subfamily H member 2): DTC
- ADRB1 (adrenoceptor beta 1): agonist; ChEMBL
- ADRB2 (adrenoceptor beta 2): agonist; ChEMBL
